# innate immune response-activating signaling pathway

Organism: Drosophila melanogaster
Source: Gene Ontology annotations
Aspect: biological process
Evidence codes: IDA direct assay; ISS sequence or structural similarity

The series of molecular signals generated by a ligand binding to its receptor that lead to the activation or perpetuation of an innate immune response.

Genes annotated directly (3):
- GNBP1 (Gram-negative bacteria binding protein 1): involved in, IDA PMID:10827089
- GNBP2 (Gram-negative bacteria binding protein 2): involved in, ISS PMID:10827089
- GNBP3 (Gram-negative bacteria binding protein 3): involved in, ISS PMID:10827089

Further genes annotated to more specific terms (27):
- ben (bendless)
- bsk (basket)
- cGlr1 (cGAS-like receptor 1)
- cGlr2 (cGAS-like receptor 2)
- Diap2 (Death-associated inhibitor of apoptosis 2)
- Dredd (Death related ced-3/Nedd2-like caspase)
- ECSIT (ECSIT)
- eff (effete)
- Fadd (Fas-associated death domain)
- foxo (forkhead box, sub-group O)
- hep (hemipterous)
- IKKbeta (I-kappaB kinase beta)
- IKKepsilon (I-kappaB kinase epsilon)
- imd (immune deficiency)
- Jra (Jun-related antigen)
- kay (kayak)
- key (kenny)
- mir-308 (mir-308 stem loop)
- Myd88 (Myd88)
- PGRP-LC (Peptidoglycan recognition protein LC)
- PGRP-LE (Peptidoglycan recognition protein LE)
- Rel (Relish)
- Sting (sting)
- Tab2 (TAK1-associated binding protein 2)
- Tak1 (TGF-beta activated kinase 1)
- Toll-7 (Toll-7)
- Uev1A (Ubiquitin-conjugating enzyme variant 1A)

Identifier: GO:0002758
Parent terms: is a activation of innate immune response; is a immune response-activating signaling pathway
Child terms with annotated genes: innate immune response activating cell surface receptor signaling pathway (3); pattern recognition receptor signaling pathway (30)
